Phenotype: embryonic/larval ventricular ganglion
Species: Drosophila melanogaster
Database: FlyBase phenotype annotations (phenotypic class, or the anatomical structure affected)
Description: A cluster of about 10 neurons whose somata are associated with the embryonic/larval proventriculus. Short axons projecting posteriorly from this structure fan out over the surface of the proventriculus.
Identifier: FBbt:00002638
Synonyms: larval ventricular ganglion
Parent terms: is a proventricular ganglion; is a anterior ectoderm derivative; part of embryonic/larval stomatogastric nervous system

Genes whose perturbation gives this phenotype (1):
- da (daughterless): da<10> PMID:8575623
